Organism: Mus musculus
Source: Alliance of Genome Resources curated wild-type expression
Aspect: anatomical structure

Genes expressed here (15):
- Atp1a2 (ATPase, Na+/K+ transporting, alpha 2 polypeptide): (TS26, RNA in situ) PMID:12458206
- Ccdc85c (coiled-coil domain containing 85C): (TS26, immunohistochemistry) PMID:22056358
- Col15a1 (collagen, type XV, alpha 1): (TS28, immunohistochemistry) PMID:11827796
- Col1a1 (collagen, type I, alpha 1): (TS21, immunohistochemistry) PMID:20881139
- Col1a2 (collagen, type I, alpha 2): (TS21, immunohistochemistry) PMID:20881139
- Gjb2 (gap junction protein, beta 2): (TS22, knock-in reporter) PMID:14686892
- Grn (granulin): (TS21, RNA in situ) PMID:12889069
- Lamc1 (laminin, gamma 1): (TS28, immunohistochemistry) PMID:22222602
- Lamc3 (laminin gamma 3): (TS28, immunohistochemistry) PMID:22222602
- Maob (monoamine oxidase B): (TS26, RNA in situ) PMID:12900932
- Marcks (myristoylated alanine rich protein kinase C substrate): (TS25, immunohistochemistry) PMID:12888215
- Mbp (myelin basic protein): (TS27, immunohistochemistry) PMID:15813925
- Mtss2 (MTSS I-BAR domain containing 2): (TS26, RNA in situ) PMID:18413296; (TS22, RNA in situ) PMID:18413296
- Nid2 (nidogen 2): (TS22, RNA in situ) PMID:12243745
- Ostf1 (osteoclast stimulating factor 1): (TS28, knock-in reporter) PMID:28936620

Further genes annotated to more specific terms (19):
Vtn Pdgfc Flot1 Nrg1 Emx2 Vim Rgmb Col4a1 Gpx7 Flot2 Ric8a Cp Unc5b Arx Yap1 Anxa7 Sparc Efnb1 Neo1

Structure: brain pia mater
Identifier: EMAPA:32667
Parent terms: part of brain meninges; part of pia mater
Child terms with annotated genes: hindbrain pia mater (6); midbrain pia mater (3); forebrain pia mater (19)
